Yaba monkey tumor virus ankyrin-like protein
Homo sapiens, Enrichr library Virus-Host PPI P-HIPSTer 2020

Set type: human proteins that interact, or are predicted to interact, with a virus or viral protein
Resource: http://phipster.org/

Genes (535):
PIK3AP1, NFKBIL1, ASB5, ERBB3, MAP3K1, PLA2G6, KANK2, NFKBIE, MAPK3, SOWAHB, CDK15, ANKRD29, POTEC, TUBA3C, CDK14, ANKRD12, HACE1, PTK6, PRKCI, STK40, GIT1, ASB4, CDKN2C, CDK9, ANKRD27,
ERBB2, ASZ1, RBBP6, TP53RK, RAI14, ANKRD9, ANKRD66, YWHAZ, POTEE, AGAP2, ANKRD18A, AGAP4, STAT1, ANKRD33B, NUDT12, ANKRD13B, POTEH, CREBBP, ANK2, MAPK15, TRPV2, PPP1R12A, TRPC3, TSSK6, HSPA8,
CERS5, CDC42BPG, POTEM, APP, TANC1, ANKRD34B, ESR1, PSMD4, UACA, YWHAQ, AURKC, SOWAHA, PPP1R16A, HSP90AA1, ELK3, TRPC5, CASP1, SUMO1, MAPK14, MAPK1, TRPC1, ASB18, SOWAHD, YWHAB, GUCY2D,
YWHAH, CASP14, CLK1, ABTB1, TONSL, ASB1, ACBD6, FN1, ANKS4B, TP73, ARHGEF28, ARAP2, ANKRD26P1, RNASEL, TSSK2, PRKACA, BCOR, ANKRD52, ANKRD33, HIPK4, PRKY, BCORL1, ANKRD13C, TRPC7, CASP9,
MAPK10, ANKRD10, PRKG1, ZDHHC13, TRANK1, ANKMY1, Q5SRD3, PHKG2, FYN, EPHB6, CASKIN2, SHROOM1, ANKRD36, TSSK3, HSPA5, ASB3, STX3, TRIM28, ANKRD40, ANKRD36B, GABPA, ANKMY2, STK35, ACAP3, ANKRD36C,
OSBPL1A, WTIP, ANKRD20A8P, PRKG2, PPP1R16B, ABTB3, POTEI, USH1G, ASB16, ESPNL, TTBK2, ACVR1C, SOWAHC, ANKRD6, DYRK4, BRCA1, PRKCE, CDKN2D, RPS6KA1, DYRK2, ANKRD13A, PRICKLE2, ASB10, CDK4, ANKRD54,
PPP1R12B, AGAP3, RPS6KA4, CASP10, ETV1, TRPC6, DYRK3, MAP3K13, ADAP1, ANKAR, UBC, CSNK1A1, CHEK1, ANKRD30A, FEM1A, CASP2, ANKRD28, SBK2, PAK1, TUBA1B, TUBB1, IRAK1, POTEB, CDKL1, AGAP11,
PPP1R13L, CAMKV, NFKBID, EHMT1, DDR2, ARX, PRKCQ, CDKL3, TP53, MAPK13, ANKFN1, NFKB2, IRAK2, TUBA4B, GSK3B, MAPK6, SPTBN1, ANKFY1, CASP7, CDK20, ETS2, ANKRD37, ACAP1, DCLK3, TRPC4,
BARD1, EP300, PPP1CB, NFKBIB, MIB1, INVS, ANKRD31, SIK3, CCDC144A, PLK3, REL, ASAP3, CASP4, HSP90AB1, CSNK1A1L, CHUK, KIDINS220, ANKRD2, PDPK1, ANKRD30BL, CDKL4, IBTK, CDKN2A, DGKI, TUBB8,
ANKRD22, ANKHD1, TANC2, Q5T2P9, SFN, PSMD10, NFATC4, CASP3, CHMP7, PRKACG, MTPN, ASB8, NUAK1, GRK6, ABTB2, TTBK1, KALRN, SHANK1, RPS6KC1, AURKA, ANKRD46, KANK3, ASB6, NFATC1, FANK1,
CIT, CDK11A, ANKRD34C, PPP1R12C, MYO16, CDK2, RAG1, PKN2, ANKRD23, CALM1, PRICKLE1, NFKB1, TUBB6, ASB14, ANKRD45, POLR1G, ANKK1, ANKRD20A2P, TRPV5, NEK4, ANKRD17, RASGRP4, NIM1K, PAK6, ANKLE1,
PIM1, GABPB1, ANKRD35, CDK1, MIB2, PRKCB, OSTF1, STK32C, PLK2, EZR, MYO3B, GRK1, TNKS, OBI1, GRB2, ANKRD26, BAG3, KIAA1217, CASP5, ANKRD55, CASKIN1, STAT3, DGKZ, NOTCH1, YTHDC2,
CDK10, NFKBIA, PAK3, MAP3K6, PDPK2P, RAD23B, FEM1B, ANK1, PPP1R13B, MAPKAPK3, AGAP1, ANKRD42, ANKLE2, ANKRD53, BANK1, ASB11, NOTCH2, ARAP3, ANKRD63, CSNK2A1, GLS, ANKEF1, SMAP2, TRPV6, ANKS3,
EHMT2, ANKDD1A, TRPA1, NEK10, RBPJ, EGFR, ANKRD20A5P, CILK1, TAP2, SHANK3, TUBA1C, NOTCH3, PIM2, PDGFRB, ANKRD19P, TUBA3E, ANK3, HECTD1, MAPKAPK5, ACAP2, DYRK1B, UBD, BAG6, ANKS6, PAK2,
ANKRA2, PAK4, A6NKZ8, ANKZF1, ANKRD39, ANKRD16, MAP2K5, STK33, STYK1, PRKCD, ANKRD44, ASB13, TARS1, RELB, SIK1, CDK16, STK4, ASB9, STX2, CTNNB1, PSKH1, MAPK7, RELA, AGAP5, CSNK1E,
PPP1CC, POTED, SLF1, STK24, MAPK4, ANKRD62, NFATC2, MAP4K2, SQSTM1, ANKRD11, PKN1, KANK4, ANKRD7, CLK2, ASB2, RPS27A, POTEA, MAPK12, RFXANK, MAP4K1, PNCK, YWHAE, CAMK1D, ESPN, ASAP2,
ETV5, VCAM1, NFAT5, GLS2, TUBB4A, DCLK1, PIM3, PPP1CA, ZDHHC17, KANK1, TUBB, CASP8, CBL, LATS1, PRKAA2, SNCAIP, RPS6KL1, CLIP3, GRK5, CAMTA2, ASB12, ASB15, POTEF, PHKG1, TUBE1,
POTEG, LCORL, ERBB4, ANKRD50, TUBA4A, ANKDD1B, STK32A, TUBD1, GPANK1, NFATC3, YWHAG, ARAP1, TUBB2A, FEM1C, GIT2, GRK2, ANKRD60, NLK, PRKCH, DMPK, ANKRD20A3P, ASPG, LRRK2, ANKRD1, PRKCA,
ANKRD20A4P, PRKAA1, TUBA1A, CTTNBP2, ERF, ANKRD61, CLK4, ILK, MID1, TNKS2, PSMC1, ANKRD18B, PXN, MPHOSPH8, CSNK2A3, MINK1, RIPK4, ANKRD24, HSPA4, MAST1, TEX14, ANKRD65, MSN, MAP4K4, RPS3,
GABPB2, CSNK1D, KRIT1, PLEC, ANKRD30B, SUMO2, ANKRD34A, POTEJ, ANKIB1, A8MQB9, PRRX1, POTEB2, STK25, ELF4, CAMTA1, TUBB4B, PPP2CA, PLK1, PPP1R27, ANKS1A, DAPK1, SRC, CDKN2B, ANKRD49, IKBKB,
MELK, NRARP, PRKACB, HIPK2, STK38L, TUBB2B, CLIP4, NFKBIZ, DAPK3, CAMKK1, MAST3, CDK11B, A8MYG8, ETS1, CLPB, ANKS1B, AGAP7P, CDK6, LRRK1, ASB7, ANKRD20A1, BCL3, CCDC87, CDK13, MAPK8,
TUBA8, TLK2, TNNI3K, SKP1, NOTCH4, DZANK1, AKT1, ASAP1, AGAP9, SUMO3
